Organism: Homo sapiens
Source: Human Phenotype Ontology gene annotations

Genes with this phenotype in their diseases (1):
- OPN1SW (opsin 1, short wave sensitive): blue color blindness (OMIM:190900)

Further genes annotated to more specific terms (12):
- ABCA4 (ATP binding cassette subfamily A member 4)
- ATF6 (activating transcription factor 6)
- CACNA1F (calcium voltage-gated channel subunit alpha1 F)
- CFAP20 (cilia and flagella associated protein 20)
- CNGA3 (cyclic nucleotide gated channel subunit alpha 3)
- CNGB3 (cyclic nucleotide gated channel subunit beta 3)
- GNAT2 (G protein subunit alpha transducin 2)
- KIF3B (kinesin family member 3B)
- PDE6C (phosphodiesterase 6C)
- PDE6H (phosphodiesterase 6H)
- PEX12 (peroxisomal biogenesis factor 12)
- RPGR (retinitis pigmentosa GTPase regulator)

Phenotype: Abnormal light-adapted electroretinogram
Identifier: HP:0008275
Synonyms: Abnormal cone-mediated electroretinogram
Parent terms: is a Abnormal full-field electroretinogram
Child terms with annotated genes: Undetectable light-adapted electroretinogram (8); Abnormal light-adapted single flash electroretinogram (1); Abnormal light-adapted flicker electroretinogram (5)
